# NICD traffics to nucleus

Organism: Homo sapiens
Source: Harmonizome dataset Reactome Pathways 2014
Set type: pathway

Genes (13):
KAT2B MAML1 RBPJ KAT2A NOTCH4 NOTCH2 MAML3 NOTCH3 CREBBP SNW1 MAMLD1 MAML2 NOTCH1

Link: http://www.reactome.org/PathwayBrowser/#/R-HSA-157052
